RING-like zinc finger domain binding
Homo sapiens, miEAA, miRPathDB GO Molecular function mature

microRNAs (6):
hsa-miR-195-3p, hsa-miR-200b-3p, hsa-miR-200c-3p, hsa-miR-203a-3p, hsa-miR-4707-3p, hsa-miR-7108-3p
